VSIG10 (Homo sapiens): relations recorded in curated interaction databases

VSIG10 interacts with ELAVL1 (BioGRID) [PMID 19322201].